Organism: Homo sapiens
Source: Rat Genome Database disease ontology annotations
Evidence codes: IAGP association of genotype and phenotype; ISO sequence orthology

Genes annotated directly (1):
- FREM2 (FRAS1 related extracellular matrix 2): IAGP from ClinVar; IAGP from OMIM; IAGP from ClinVar PMID:15838507; 8 more

Disease: Fraser syndrome 2
A Fraser syndrome that has material basis in homozygous or compound heterozygous mutation in the FREM2 gene on chromosome 13q13.3.
Identifier: DOID:0111407
Synonyms: FRASRS2
Parent terms: is a Fraser syndrome
